# Trimethylaminuria

Organism: Homo sapiens
Source: Enrichr library Rare Diseases AutoRIF Gene Lists
Set type: genes associated with a disease
Resource: https://amp.pharm.mssm.edu/geneshot/

Genes (16):
- BAD (BCL2 associated agonist of cell death)
- C4A (complement C4A (Chido/Rodgers blood group))
- CYP2A6 (cytochrome P450 family 2 subfamily A member 6)
- CYP2E1 (cytochrome P450 family 2 subfamily E member 1)
- DMPK (DM1 protein kinase)
- DPT (dermatopontin)
- FMO1 (flavin containing dimethylaniline monoxygenase 1)
- FMO2 (flavin containing dimethylaniline monoxygenase 2)
- FMO3 (flavin containing dimethylaniline monoxygenase 3)
- FMO4 (flavin containing dimethylaniline monoxygenase 4)
- FMO5 (flavin containing dimethylaniline monoxygenase 5)
- FST (follistatin)
- KIN (Kin17 DNA and RNA binding protein)
- MALL (mal, T cell differentiation protein like)
- MBP (myelin basic protein)
- TG (thyroglobulin)
